Term: hand-foot-genital syndrome
Species: Homo sapiens
Database: DISEASES (Jensen lab), knowledge channel; confidence from 1 to 5
Description: A syndrome characterized by distal limb defects (short thumbs and first toes, clinodactyly of the fifth fingers, delayed ossification of the wrist and ankle bones), urogenital defects and that has material basis in heterozygous mutation in the HOXA13 gene on chromosome 7p15.
Identifier: DOID:0060739
Synonyms: hand-foot-uterus syndrome; HFG; HFGS; HFG syndrome; HFU; HFU syndrome
Parent terms: is a autosomal dominant disease; is a syndrome; is a Congenital Foot Deformities; is a Urogenital Abnormalities; is a Congenital Hand Deformities; is a Multiple Abnormalities

Genes annotated directly (1):
- HOXA13 (homeobox A13): confidence 5, MedlinePlus
